Congenital muscular dystrophy with cerebellar involvement ORPHA:370959
Homo sapiens, Enrichr library Orphanet Augmented 2021

Set type: genes associated with a disease
Resource: http://www.orphadata.org/

Genes (106):
AARS2 ABCB8 ABL1 AGRN ANKRD52 AP3D1 ARFGAP1 ATAD3A BOP1 CDAN1 CEP131 CLUH CSNK1E CUL7 DDB1 DHX30 DNAAF5 DVL2 EDC4 EIF4G1 ELAC2 EMC1 ERCC2 EXOC7 FAAP100
FASN FKRP FOXK2 FXR2 GCN1 GMPPB GPSM1 GTF3C1 HGS HMGXB3 HRAS HYOU1 INPP5E INTS1 IPO13 KLC2 KLHL17 LETM1 LLGL1 LMNB2 LONP1 LRFN4 LRRC14 LRRC41 LSS
LZTR1 MAN1B1 MAPK12 MAST2 MBD3 MEGF8 MYBBP1A NAT14 NCLN NOC2L NOL6 NPLOC4 PIGQ PKD1 PLXNA1 PMPCA POFUT2 POLR3H POMGNT1 POMK POMT1 POMT2 PPP1R37 PPP2R1A PSMD3
PTDSS2 PTOV1 RABL6 RANGAP1 RECQL4 RHBDD3 RNF215 RPAP1 SCRIB SLC4A2 SMG5 SMPD4 SNAPC4 SPINDOC STK25 TBL3 THOP1 TIGD5 TMEM161A TMEM201 UBA1 UBFD1 USP22 USP5 VARS1
VARS2 WDR24 WDR6 WIZ ZC3H7B ZNF512B
